Organism: Homo sapiens
Source: Enrichr library Virus-Host PPI P-HIPSTer 2020
Set type: human proteins that interact, or are predicted to interact, with a virus or viral protein
Resource: http://phipster.org/

Genes (57):
FLNA IGSF8 ERBB2 EP300 HLA-A PIK3R1 PSMB6 YWHAB SFN YWHAE CDK2 PFAS ATM LILRB2 SRC FN1 STAT1 UBD TARS1 RELA APP KIR3DS1 EGFR SUMO2 TERF1
GRB2 VCAM1 AP2A1 YWHAH ITGA4 SQSTM1 BRCA1 NFKB1 GRK2 CSNK2A1 CD8A ENO1 LGALS1 ARHGEF4 YWHAQ STAT3 B2M TRIM21 CTNNB1 ERBB3 SUMO1 EZR UBC BAG3 MSN
YWHAG LILRB1 YWHAZ HSPA5 THBS1 TERF2 NPM1

Gene list: Norovirus Hu/GII.4/NIHIC17.6/2012/USA capsid protein VP1 (gene: VP1)
